# S-(hydroxymethyl)glutathione dehydrogenase (NADP+) activity

Organism: Pseudomonas aeruginosa PAO1
Source: Gene Ontology annotations
Aspect: molecular function
Evidence codes: IEA electronic annotation

Catalysis of the reaction: S-(hydroxymethyl)glutathione + NADP+ = S-formylglutathione + NADPH + H+.

Genes annotated directly (1):
- adhC (alcohol dehydrogenase): enables, IEA

Identifier: GO:0106321
Parent terms: is a S-(hydroxymethyl)glutathione dehydrogenase [NAD(P)+] activity
